NAV2-AS4
Homo sapiens, Enrichr library lncHUB lncRNA Co-Expression

Set type: genes whose expression correlates most with the named gene across public RNA-seq samples
Resource: https://amp.pharm.mssm.edu/lnchub/

Genes (100):
DCXR, PPP1R3G, SLC30A10, PROC, CPB2, SERPINA4, PIPOX, HLF, HAGH, AGMO, OTC, CPN2, KNG1, MLXIPL, APOA5, ABCB4, UGT2B10, ADH4, IGFBP1, PON1, SLC22A25, RIDA, SERPINC1, MAT1A, F12,
TPPP2, PECR, APOH, GCDH, MASP2, SERPIND1, ALDH5A1, ANGPTL3, SLC25A15, UPB1, NR1I3, APOC3, IGSF23, KLF15, HPX, GCKR, F13B, RGN, GLYCTK, SLC38A4, SLC38A3, ACOX2, CFHR2, AQP9, CA5A,
AGXT, F11, IL27, TFR2, HJV, ASGR1, HPD, PON3, TLCD4, RTP3, CYP2C8, TMT1A, CYP8B1, ABCB11, ALAD, PFKFB1, POR, AADAC, SLC10A1, HAO1, CYP2C9, ETNPPL, AMDHD1, NADK2, CTH,
PXMP2, GYS2, SLC2A2, F7, HSD17B6, G6PC1, ADH6, HGD, HAAO, KLKB1, C8A, RBP4, ACBD4, SLC25A42, ITIH4, SARDH, ABCG8, APOC4, ABCG5, CDO1, ABCA6, SLC27A5, ADH1A, ITIH1, CLDN14
